Organism: Drosophila melanogaster
Source: TFLink, small- and large-scale evidence

Targets (7):
- Boot (Bootlegger)
- CenG1A (Centaurin gamma 1A)
- Cyp6u1 (Cytochrome P450 6u1)
- eIF2Bbeta (eukaryotic translation initiation factor 2B subunit beta)
- mRpS23 (mitochondrial ribosomal protein S23)
- Ufsp1 (UFM1 specific peptidase 1)
- Ugalt (UDP-galactose transporter)

Transcription factor: NK7.1
